Gene list: TPS1
Organism: Saccharomyces cerevisiae
Source: YeastEnrichr library PPI Hubs BioGRID 2018
Set type: interaction partners of the named gene

Genes (56):
LSM4 RPN10 RIM11 SBP1 CDC123 RIM15 HSP104 UBC9 KNS1 IML1 NAB2 RPN11 PUF3 RPN1 UBC YKU80 CTR3 VHS1 TPS2 HSP82 TSC10 TIF4631 TPS3 DBF2 SPT7
DAL3 SUI1 PTC6 GLN1 VPS21 COQ9 YIL177C ULP1 MCM2 HTT TIF2 DHH1 TSL1 PRP6 NOC3 HRT1 SSB1 GLK1 RRP5 VTS1 BNI1 MKS1 CDC7 TIF1 GTO3
NFI1 CCR4 CDC14 REG1 TPS1 SSB2
